infantile myofibromatosis
Rattus norvegicus, Rat Genome Database disease ontology annotations

A connective tissue benign neoplasm that is characterized by the development of benign tumors in the skin, striated muscles, bones, and in exceptional cases, visceral organs.

Identifier: DOID:0080109
Synonyms: CGF; congenital generalized fibromatosis; juvenile myofibromatosis
Parent terms: is a connective tissue benign neoplasm; is a Myofibromatosis
Child terms with annotated genes: infantile myofibromatosis 1 (2); infantile myofibromatosis 2 (1)
Evidence codes: ISO sequence orthology; ISS sequence or structural similarity

Genes annotated directly (2):
- Notch3 (notch receptor 3): ISO from CTD
- Pdgfrb (platelet derived growth factor receptor beta): ISO from CTD; ISO from ClinVar PMID:12181311; ISS from MouseDO
